Malignant Hyperpyrexia Due To Anesthesia
Homo sapiens, Harmonizome dataset DisGeNET Gene-Disease Associations

Link: https://www.disgenet.org/browser/0/1/0/C0024591
Set type: disease
Association: gene-disease associations curated from genetic association studies
Measurement: genetic association by data aggregation from genome-wide association and other genetic association studies

Genes (56):
- ABCA12 (ATP binding cassette subfamily A member 12)
- AICDA (activation induced cytidine deaminase)
- ATP2A1 (ATPase sarcoplasmic/endoplasmic reticulum Ca2+ transporting 1)
- BCHE (butyrylcholinesterase)
- BIN1 (bridging integrator 1)
- CACNA1C (calcium voltage-gated channel subunit alpha1 C)
- CACNA1S (calcium voltage-gated channel subunit alpha1 S)
- CACNA2D1 (calcium voltage-gated channel auxiliary subunit alpha2delta 1)
- CASQ1 (calsequestrin 1)
- CBS (cystathionine beta-synthase)
- CHRNA1 (cholinergic receptor nicotinic alpha 1 subunit)
- CHRND (cholinergic receptor nicotinic delta subunit)
- CHRNG (cholinergic receptor nicotinic gamma subunit)
- CLCF1 (cardiotrophin like cytokine factor 1)
- COL4A1 (collagen type IV alpha 1 chain)
- CRLF1 (cytokine receptor like factor 1)
- DMD (dystrophin)
- DNM2 (dynamin 2)
- EDAR (ectodysplasin A receptor)
- EDARADD (EDAR associated via death domain)
- EIF3K (eukaryotic translation initiation factor 3 subunit K)
- ELP1 (elongator acetyltransferase complex subunit 1)
- EPHA3 (EPH receptor A3)
- FLNA (filamin A)
- GCDH (glutaryl-CoA dehydrogenase)
- GPI (glucose-6-phosphate isomerase)
- GYPA (glycophorin A (MNS blood group))
- GYPB (glycophorin B (MNS blood group))
- GYPE (glycophorin E (MNS blood group))
- HAL (histidine ammonia-lyase)
- HSPG2 (heparan sulfate proteoglycan 2)
- HTR3A (5-hydroxytryptamine receptor 3A)
- IL6 (interleukin 6)
- KCNA1 (potassium voltage-gated channel subfamily A member 1)
- KDF1 (keratinocyte differentiation factor 1)
- LOC102724560 (cystathionine beta-synthase like)
- MEPE (matrix extracellular phosphoglycoprotein)
- MTMR14 (myotubularin related protein 14)
- MYF6 (myogenic factor 6)
- MYH3 (myosin heavy chain 3)
- NALCN (sodium leak channel, non-selective)
- PRODH (proline dehydrogenase 1)
- QDPR (quinoid dihydropteridine reductase)
- RUNX2 (RUNX family transcription factor 2)
- RYR1 (ryanodine receptor 1)
- RYR2 (ryanodine receptor 2)
- SCN4A (sodium voltage-gated channel alpha subunit 4)
- SCN5A (sodium voltage-gated channel alpha subunit 5)
- SELENON (selenoprotein N)
- SLC24A3 (solute carrier family 24 member 3)
- SNRNP27 (small nuclear ribonucleoprotein U4/U6.U5 subunit 27)
- SPAG9 (sperm associated antigen 9)
- STAC3 (SH3 and cysteine rich domain 3)
- TRAF6 (TNF receptor associated factor 6)
- TRAPPC9 (trafficking protein particle complex subunit 9)
- TRPV1 (transient receptor potential cation channel subfamily V member 1)
